Organism: Drosophila melanogaster
Source: Gene Ontology annotations
Aspect: biological process
Evidence codes: IBA biological aspect of ancestor

Genes annotated directly (1):
- BNIP3 (BNIP3): involved in, IBA

GO term: mitochondrial fragmentation involved in apoptotic process
The change in the morphology of the mitochondria in an apoptotic cell from a highly branched network to a fragmented vesicular form.
Identifier: GO:0043653
Parent terms: is a apoptotic mitochondrial changes
